Organism: Homo sapiens
Source: Enrichr library Rummagene signatures
Set type: gene sets mined from supplementary tables of open-access papers
Resource: https://rummagene.com/

Labelled down (470):
APOB TMEM51 TTC19 DHRS7B ADM PITRM1 MED15 DARS1 FEZ2 AKR1C2 CCDC106 DYRK1B HK1 MMD FRG1 ITPRIP RAB9A MARCKS MAP2K4 PKIB AIM2 MORC4 DUSP10 LLGL1 NOTCH1
PSG9 SBF1 PLEKHF2 PBX3 NFIL3 TUBD1 MRPL41 LITAF TRIM13 ERO1B AVEN MALT1 HEY1 NTF3 ENPP1 TRPV4 TFPI KIR2DL2 GALNT1 MYO10 ANKRD13A ARHGEF18 KRAS EHF KLF5
PLEKHG3 DMKN CCL26 H2BC5 AKR1C1 ALOX5AP SASH1 IFNAR1 CEACAM5 CEACAM1 TMEM127 NME4 CDH11 NCOA3 KIR3DL1 PSG4 KIR2DL4 RFTN1 CLDN18 ARID3A ST3GAL1 NKD2 SNTB1 LHX1 H4C13
FGB LRIG1 GBP1 PARP4 PYHIN1 SOX21 NPEPL1 IGDCC3 RUNX1 RNF34 PRPF18 TACC1 KIR2DS3 SLC8B1 ARHGAP6 BCKDHA EMP1 PRSS1 PSG1 YWHAB FCER1G UGT1A6 LARP4B NINJ2 CD44
RRAGD OPTN SCO1 KIR2DS4 PDGFRA VPS37C ZNF653 NCOR2 H4C5 MSRB2 WSB1 TRAPPC6A SMPD1 TMEM163 KIR3DL2 TMBIM1 RBP1 CSNK2A3 TMEM100 PROX1 GABBR1 HS6ST2 SCG5 CTSB MATN2
FUT2BP PTDSS2 ATP5PO ADAP2 KIR2DS1 KIR2DS2 CLTB FBXO21 FOLR2 ERMP1 CDC42EP3 AKR1C3 ANKRD16 SAT1 DHRS9 SHROOM2 CLCA1 PRKCD CHRM5 S100A6 TCF7L1 CFP TMEM45B UBE2F SLC27A2
TCEA2 CITED4 ZDHHC11B STK26 PSG3 IGF2BP2 SCARA5 EFNB1 B4GALT1 FAM107B FKBP11 LSR CASZ1 MATN3 ALKBH5 CYTH1 EIF4A2 ETS1 MX2 HSD17B14 DYNLL2 SLC2A1 CHFR H4C11 PCM1
CDH26 MX1 VMP1 ECHDC2 NR1H4 H2BC13 COPS3 TFAP2A TTLL12 ST3GAL5 ITGA3 C5 SAP30L PSG6 SNAP25 RAB1A TRPV6 TRIB2 PACSIN2 CALM2 H4C6 AK1 PLAAT3 H4C3 NRP2
CYP1B1 PPP1R3B SCAP INTS2 AGPAT2 KLF6 NACC2 LDHA NOXO1 KLF13 ANKRD55 PNKD COBLL1 PSG8 COPS7A ATPAF2 ABHD6 VEGFB KIR2DL3 VSIG2 ACTN1 S100A11 PRSS3P2 ABCC4 GBP2
SERPING1 FOXD1 DLL1 KIR3DS1 NDUFS7 NAGLU LIPC RFLNA GPR137B ELP3 VEZF1 RAC2 OS9 PIAS4 MBP TP53INP2 CEACAM6 COX5A KIR3DL3 ZDHHC11 CSRP1 CPD EPN2 FAM89A EVI5L
ADA TLK2 GRAMD2B RHOU STAT2 SCNN1A CTSV PPP3CC CLYBL H4C9 PRSS16 PLAC8 CHSY1 FZD4 MSMB ALDH4A1 BIN1 PLCG2 STX8 IFITM1 NUAK1 MPRIP PEX26 KRTDAP SIAH2
TGFB2 CHPF RXRA PSG7 ABCB10 CLTC FEZ1 P2RX4 RAB22A CNTNAP2 OSBPL8 ZNF532 SLPI TMEM92 ZNF585B MAF GAD1 DSP CCND3 AK3 SLC1A1 RAB11FIP5 TMEM158 ITGB7 PLEKHA5
UBASH3B SLC7A4 A2M BIK EPAS1 LRRC23 EFNA1 NABP1 FLII MFGE8 MSI2 OSBPL10 TSC22D3 PDGFC AKR1C4 KIR3DP1 KIR2DL5A RGL1 SLC2A6 NNMT CEACAM7 ATP5F1C CITED2 NEK6 MACROH2A2
TMOD1 BHLHE40 DDIT4L OVCA2 MVB12A CPQ SPG11 FUT2 WDR72 SLC38A5 FOXA2 ISX ARHGAP27 PYCARD CFLAR GRAMD1A SERPIND1 MAPKAPK3 ZNF585A BASP1 SLC35A5 MAP4K3 KIR2DL5B ALOX5 SOS1
KIR2DL1 SERPINB6 CD300A KHDRBS3 IGF2 H4C1 RASIP1 CTSL H4C15 SMPDL3A PSMF1 SORL1 CP LCP1 SLCO3A1 RNF149 PLAUR PECAM1 GBGT1 SWAP70 PRSS2 HEBP2 PLEKHF1 KIR2DP1 H4C16
MNDA H4C14 HSD17B2 H4C8 COIL SPACDR GLRX5 ASCC2 CACNG6 RAMP1 KDM3A CST3 SULF2 GNA11 TMBIM4 EPHB6 AFAP1 NDE1 CSNK2A1 KIR2DS5 ANGPT2 PCSK1N PFKP TMEM87A CUEDC1
EFNB2 TLE1 ANG ZFP90 CCDC69 FGL1 CSF2RA RHOBTB3 CMTM8 NID1 IFITM3 VMA22 JAML GBP3 TESC TWF2 DNAJA4 CA4 ST3GAL6 ATP5F1B H4C12 HES1 TMEM54 BMF PPARGC1A
BACE2 ELF1 KEL TMEM178A ARAP3 CRAT AEBP1 NRP1 H4C4 TMEM41A RASSF7 RAB31 ANKRD1 RNF144A DDX17 F2 AGTPBP1 SOWAHC FARP1 PNMA3 TMEM135 PRSS3 RGS4 FOLR3 PPM1D
SORCS2 SPOCK2 STAT3 KANK4 H4C2 GATM H1-2 TGFBI CYP27A1 RENBP RBM17 THOC7 RBPMS2 AGPAT3 L1TD1 PRNP ITIH2 RAD23B BMP4 C8A

Gene set: PMC9044796-13048 2022 986 MOESM1 ESM.xlsx-down GSE26465-Unnamed 0
Study: PMC9044796, GSE26465
